Organism: Homo sapiens
Source: DSigDB
Evidence: approved drug, ChEMBL activity

Targets (1):
- GAA (alpha glucosidase): Potency 2238.7 nM; Potency 3548.1 nM

Compound: MIGLITOL
